Organism: Homo sapiens
Source: Enrichr library DepMap CRISPR GeneDependency CellLines 2023
Set type: genes whose CRISPR knockout reduces the fitness of a cancer cell line
Resource: https://depmap.org/

Genes (586):
AARS2, ABHD11, ACAD9, ADH5, ADRM1, ADSS2, AHNAK, AIFM1, ALAS1, ALDH18A1, ALDOC, ALG10, ANKRD11, ANP32B, AP2A1, APCDD1L, API5, APPBP2, APRT, AQP7, ARMC5, ASNS, ASPM, ATP5MC1, ATP5MC2,
ATP5ME, ATP5MG, ATP5PF, ATP5PO, ATP6V0A1, ATXN10, AVPR1A, BAP1, BARD1, BAZ1A, BAZ1B, BCDIN3D, BCL2L15, BCS1L, BIRC6, BORCS8, BRAP, BRAT1, BRCA1, BRCA2, BRD2, BRI3, BRIP1, BTAF1, C18ORF21,
C1orf122, C1QBP, C3orf38, C9orf78, CA5A, CABIN1, CACYBP, CAD, CADPS, CAND1, CARM1, CARS2, CASS4, CBLL1, CCL7, CCNB1IP1, CCNC, CCNF, CCP110, CCS, CDC25B, CDC42SE1, CDCA3, CDK10, CENPO,
CENPP, CEP135, CEP43, CEP85, CEP97, CEPT1, CHCHD3, CHI3L2, CHKA, CHP1, CHTF18, CHTF8, CHTOP, CIAO2A, CIRSR, CLCC1, CMC1, CMIP, CNN2, CNOT9, COA3, COA5, COA6, COA7, COASY,
COIL, COP1, COQ2, COQ3, COQ7, COX10, COX11, COX14, COX15, COX18, COX5B, COX6C, COXFA4, CRAMP1, CS, CSH2, CSNK1D, CTDNEP1, CWC25, CXCL2, CYB561D1, CYB5R4, CYC1, CYP24A1, DARS2,
DAZAP1, DDX28, DENND10, DENND2C, DET1, DHODH, DHX30, DHX40, DLAT, DLD, DMAC1, DNAJA1, DNAJB6, DNM1, DPH1, DRAP1, DROSHA, DUSP4, EAF1, ENSA, ERAL1, ESR1, EXO1, FAAP100, FAAP20,
FAM91A1, FANCM, FARS2, FASTKD5, FBXO11, FBXW9, FCHO2, FDX1, FIS1, FNDC7, FOXA1, FOXM1, FOXRED1, FPGS, FRG2C, GAGE12H, GATA3, GATAD2A, GATC, GDPD1, GFM1, GGTLC1, GJA3, GLMN, GLRX3,
GLRX5, GNB2, GOLGA6D, GPI, GRHL2, GRK2, GRSF1, GSDMA, GSE1, GSTM1, GSTM2, GTPBP10, GTPBP8, H2AC21, H2AC7, H2BC17, H3-3B, HAPLN2, HAPSTR1, HARS2, HCCS, HDAC1, HEATR3, HEATR6, HENMT1,
HEXIM1, HIGD2A, HJV, HMBS, HNRNPA1, HNRNPF, HS1BP3, HSD17B10, HSD17B12, HSF1, HSPA14, HUS1, ICE2, IER3, IGLON5, IMMT, IMPDH2, INS, INTS10, INTS13, INTS14, INTS15, IPPK, IREB2, ISCA1,
ISYNA1, JMJD6, JUND, KATNA1, KATNB1, KCND3, KDM8, KDSR, KEAP1, KHSRP, KIF14, KLF4, KMT2D, KNTC1, KPNA2, KRTAP10-9, LARP4, LARP6, LARS2, LCMT1, LDB1, LENG8, LGALS9, LIAS, LIG1,
LIMD2, LIPT1, LMX1B, LRRC37A3, LYRM9, LYSMD1, MAEA, MALSU1, MAPRE1, MARCHF5, MDC1, MDH2, MDM2, MDM4, MED10, MED13, MED15, MED19, MED23, MED24, MED25, MEMO1, MEN1, METTL17, MICOS10,
MICOS13, MIMS1, MIPEP, MIX23, MPC2, MPV17L2, MRE11, MRM2, MRM3, MRPL1, MRPL11, MRPL12, MRPL13, MRPL14, MRPL15, MRPL16, MRPL18, MRPL19, MRPL2, MRPL20, MRPL22, MRPL23, MRPL24, MRPL28, MRPL3,
MRPL40, MRPL42, MRPL44, MRPL46, MRPL47, MRPL48, MRPL50, MRPL51, MRPL54, MRPL58, MRPL9, MRPS17, MRPS18B, MRPS18C, MRPS25, MRPS27, MRPS28, MRPS30, MRPS31, MRPS35, MRPS6, MRPS7, MSL1, MTERF3, MTFMT,
MTG1, MTHFD1, MTRF1L, MUS81, MZT2A, NAMPT, NARS2, NASP, NCKAP1, NCOA4, NDUFA1, NDUFA10, NDUFA13, NDUFA2, NDUFA5, NDUFA6, NDUFA8, NDUFA9, NDUFAF2, NDUFAF3, NDUFAF4, NDUFAF5, NDUFAF6, NDUFAF7, NDUFB11,
NDUFB2, NDUFB4, NDUFB5, NDUFB6, NDUFB8, NDUFC1, NDUFS1, NDUFS2, NDUFS3, NDUFV1, NFATC2IP, NIPBL, NME2, NMNAT1, NOA1, NR2C2AP, NRBF2, NSRP1, NSUN3, NSUN4, NUDT16L1, NUP35, NUTM2A, NXT1, OLFML3,
OR1E2, OR4B1, OR4C46, OR4K1, OR5K3, OR7C2, ORC3, OTUD5, OVGP1, OXSM, PABIR1, PALB2, PARL, PARS2, PC, PCNT, PDE12, PDHA1, PDHB, PDHX, PDPR, PDZK1, PEF1, PET100, PET117,
PFAS, PGM3, PHF12, PIH1D1, PIK3CA, PLEKHM1, POC1A, POLE3, POLR1D, POLR2M, PPCDC, PPM1G, PPP4R1, PPP6C, PPP6R3, PRDX2, PRICKLE2, PRKACA, PROCA1, PSMG1, PSRC1, PTBP1, PTCD1, PTGES3, PTMS,
PTPRG, PYM1, PYURF, QRSL1, RAB10, RAD54L, RANBP1, RARS2, RBBP7, RBM10, RBM12, RBM15, RBM38, RCC1L, RCOR1, REV3L, REXO2, RFFL, RFK, RHBDF1, RING1, RMI2, RMND1, RNASEH2A, RNF168,
RNF181, RPRD2, RPUSD3, RPUSD4, RRP36, RSBN1, RTN4IP1, RTTN, S100A11, SACK1D, SAFB, SCNM1, SCO1, SCO2, SDHA, SDHB, SERF2, SFTA2, SFTPA1, SHLD2, SIVA1, SKIC2, SLC11A2, SLC16A1, SLC20A1,
SLC22A15, SLC25A1, SLC25A19, SLC25A24, SLC25A26, SLC25A38, SLC25A5, SLC25A51, SLC2A1, SLC30A9, SLC31A1, SLC38A2, SLC3A2, SMIM3, SMS, SNRNP48, SORT1, SP1, SPDEF, SPMIP6, SREK1, SRRD, SRRM2, SRSF5, SSBP1,
STEEP1, STRIP1, STX4, STXBP3, SUPT3H, SV2A, SYCP1, SYNDIG1L, SYPL2, TACC3, TAF13, TBC1D28, TCERG1, TEDC1, TEFM, TEN1, TEX14, TFAP2C, TFB1M, TIMM8A, TIMMDC1, TIPRL, TKT, TM7SF2, TMEM127,
TMEM242, TMSB10, TMT1A, TNNT2, TNXB, TOB1, TOX4, TRAPPC14, TRIM45, TRIP13, TRMT10C, TROAP, TSHB, TSLIG3B, TSPAN31, TTC5, TUBB4B, TUBE1, TUFM, TUT7, TWNK, TXNRD1, UBA5, UBA6, UBAP2L,
UBB, UBE2H, UBE2Z, UBE4B, UBFD1, UMPS, UNC119, UNC50, UQCR10, UQCRQ, USP32, USP35, UXS1, VPS16, VTCN1, WAPL, WARS2, WDR26, WDR48, WDR62, WDR73, WDR83OS, XPNPEP3, XRCC1, XRCC2,
YEATS2, ZBTB7A, ZC3H13, ZFX, ZMYND8, ZNF20, ZNF511, ZNF687, ZNF689, ZNF730, ZWILCH

Set: KPL-1
